Fisetin
Homo sapiens, DSigDB

Evidence: ChEMBL activity

Targets (12):
- ALOX12 (arachidonate 12-lipoxygenase, 12S type): Potency 15848.9 nM
- ALOX15 (arachidonate 15-lipoxygenase): Potency 1995.3 nM; Potency 5011.9 nM
- APEX1 (apurinic/apyrimidinic endodeoxyribonuclease 1): Potency 891.3 nM
- CYP2C9 (cytochrome P450 family 2 subfamily C member 9): Potency 19952.6 nM
- CYP3A4 (cytochrome P450 family 3 subfamily A member 4): Potency 39810.7 nM
- HSD17B10 (hydroxysteroid 17-beta dehydrogenase 10): Potency 31622.8 nM; Potency 1258.9 nM; Potency 2511.9 nM
- KDM4E (lysine demethylase 4E): Potency 14125.4 nM
- MAPK1 (mitogen-activated protein kinase 1): Potency 12589.3 nM
- MAPT (microtubule associated protein tau): Potency 5011.9 nM
- RECQL (RecQ like helicase): Potency 3162.3 nM
- TOP1 (DNA topoisomerase I)
- TOP2A (DNA topoisomerase II alpha)
